Organism: Mus musculus
Source: Enrichr library MGI Mammalian Phenotype Level 4 2024
Set type: genes associated with a phenotype
Resource: http://www.informatics.jax.org/

Genes (64):
- Pax9 (paired box 9)
- Zeb1 (zinc finger E-box binding homeobox 1)
- Bbs5 (Bardet-Biedl syndrome 5)
- Fgf18 (fibroblast growth factor 18)
- Ankrd11 (ankyrin repeat domain 11)
- Sall4 (spalt like transcription factor 4)
- Pkd1 (polycystin 1, transient receptor potential channel interacting)
- Spry2 (sprouty RTK signaling antagonist 2)
- Nfix (nuclear factor I/X)
- Fgfr1 (fibroblast growth factor receptor 1)
- Pax6 (paired box 6)
- Chsy1 (chondroitin sulfate synthase 1)
- Dph1 (diphthamide biosynthesis 1)
- Foxc2 (forkhead box C2)
- Dlx5 (distal-less homeobox 5)
- Tmem94 (transmembrane protein 94)
- Dlx6 (distal-less homeobox 6)
- Slc35d1 (solute carrier family 35 (UDP-glucuronic acid/UDP-N-acetylgalactosamine dual transporter), member D1)
- Ltbp3 (latent transforming growth factor beta binding protein 3)
- Pbx1 (pre B cell leukemia homeobox 1)
- Phex (phosphate regulating endopeptidase homolog, X-linked)
- Nipbl (NIPBL cohesin loading factor)
- Gja1 (gap junction protein, alpha 1)
- Hoxa2 (homeobox A2)
- Foxc1 (forkhead box C1)
- Foxn3 (forkhead box N3)
- Tcf15 (transcription factor 15)
- Gata3 (GATA binding protein 3)
- Memo1 (mediator of cell motility 1)
- Col2a1 (collagen, type II, alpha 1)
- Shh (sonic hedgehog signaling molecule)
- Six1 (sine oculis-related homeobox 1)
- Apaf1 (apoptotic peptidase activating factor 1)
- Cdkn1c (cyclin dependent kinase inhibitor 1C)
- Brd4 (bromodomain containing 4)
- Fign (fidgetin)
- Pkdcc (protein kinase domain containing, cytoplasmic)
- Mfsd12 (major facilitator superfamily domain containing 12)
- Piga (phosphatidylinositol glycan anchor biosynthesis, class A)
- Nkx3-2 (NK3 homeobox 2)
- Tcof1 (treacle ribosome biogenesis factor 1)
- Tbx1 (T-box 1)
- Runx2 (runt related transcription factor 2)
- Sh3bp2 (SH3-domain binding protein 2)
- Tgfb2 (transforming growth factor, beta 2)
- Prkar1a (protein kinase, cAMP dependent regulatory, type I, alpha)
- Irf6 (interferon regulatory factor 6)
- Disp1 (dispatched RND transporter family member 1)
- Zmpste24 (zinc metallopeptidase, STE24)
- Src (src proto-oncogene, non-receptor tyrosine kinase)
- Chuk (conserved helix-loop-helix ubiquitous kinase)
- Hand2 (heart and neural crest derivatives expressed 2)
- Axin1 (axin 1)
- Ank (progressive ankylosis)
- Pds5b (PDS5 cohesin associated factor B)
- Pax1 (paired box 1)
- Creb3l2 (cAMP responsive element binding protein 3-like 2)
- Acan (aggrecan)
- Gas1 (growth arrest specific 1)
- Acvr2a (activin receptor IIA)
- Tnfsf11 (tumor necrosis factor (ligand) superfamily, member 11)
- Tshz1 (teashirt zinc finger family member 1)
- Ednra (endothelin receptor type A)
- Nedd4 (neural precursor cell expressed, developmentally down-regulated 4)

Gene set: Abnormal Craniofacial Bone Morphology MP:0002116
